NKRF (NFKB repressing factor)
Homo sapiens, ChEA3 tissue library, brain

Content: genes co-expressed with the factor in samples of this tissue

Co-expressed genes (300):
RP11-40B20.1, OR4T1P, SPANXN5, C16orf78, RIF1, COX6B1P5, RP1-128M12.3, KCNV1, RP11-564C24.1, RP11-544H14.1, HECW1, RB1CC1, KLHL42, ATP6V1A, C11orf87, ARHGEF9, DPY19L2, RGS7, CLOCK, RTN4, PTPN4, RABGAP1L, RHOT1, KCNQ3, KIF3A,
PRKCA, FUT9, GUCY1B1, PPIP5K2, LDLRAD4, RP11-252A24.8, ARL6, PRKACB, HCN1, GABRG2, PLCB1, KIFAP3, CLASP2, PAK1, PPFIA2, SGIP1, NAP1L2, CCSAP, NAPEPLD, CDK14, SLC4A10, EIF4A2, OGA, GRIA3, NTRK3,
ATP2B4, FAR2P2, SLITRK1, RP11-259P15.4, MMAA, PREPL, ESRRG, GPR158, STXBP5, SERINC1, CAMSAP2, DPY19L2P1, PIK3CB, RAB3C, NRXN1, RAB11FIP2, SYTL2, SOCS5, TSPYL1, NEGR1, UBR3, NSF, PPP2R5E, CADM2, GRIA2,
CDKL5, PDP1, ANK2, STEAP2, GLS, IDH3A, DLG2, TRIM23, CYP4X1, PPM1A, GDA, GABRA1, SYBU, FRRS1L, SERPINI1, ARHGEF3, CPEB3, ZNF287, FRMPD4, CHIC1, USP32, TRIM2, ZYG11B, SOD2, ELOCP28,
REPS2, RORA, MYO5A, NLGN4Y, DYNC1I1, EXOC6B, ASTN2, EPS15, SV2B, OR51A10P, RP3-520B18.1, MEIOB, CNTN1, CACNB4, LRFN5, RP11-115N12.1, CREG2, SCN2A, MOAP1, GABRA2, SMARCA2, DNAJC6, KRT222, BEND6, ZNF165,
CPEB4, MAP3K9, C1orf216, IPCEF1, GPRASP1, ZNF365, NCOA7, TMOD2, PNMA2, SYT1, ATP8A2, SLC7A14, FRY, CREBRF, PLPPR4, AK5, WDR47, SNAP91, PJA2, AC006042.8, SAMD12, CACNA2D1, NAPB, PDE4DIP, TLR4,
BTBD1, HEY1, GRM5, MYT1L, AKT3, PPP3CA, NR2C2, RAPGEF2, DCLK1, GABRB2, NAP1L3, LONRF2, ADGRB3, TRIM60P18, HSPH1, SLC24A2, MAP2, MIPOL1, DOK6, ADD2, GLRA3, BLTP3B, GSC, GPD1L, DOCK3,
DLGAP1, PPP2R2B, PABPC1L2B, TEX38, MAP4K3, CADPS, GRIA1, RP11-236P24.1, SLC1A1, OPTN, DUSP10, CBLN2, MYCBP2, CYRIA, KCNB1, KCNQ5, CELF2, RGS7BP, CHN1, PUM2, RP11-251G23.2, NECAP1, CCDC85A, HTR2A, SLC9A6,
MFSD6, VSNL1, ARFGEF3, MEF2C, SCN8A, SLC2A13, RP11-478B9.3, HSPA12A, DNAJA4, ATXN1, DNM3, MRTFB, SLC30A1, KIF21A, ZNF204P, YWHAG, UNC13C, FAM13C, ATP6V1B2, RCAN2, RTN1, NIPAL2, ARHGAP20, NXNL2, LMBRD2,
HLF, SH3GL2, VSTM2A, ADAM22, RP11-281H11.2, RGPD6, RP11-72I8.2, MYRIP, ELMOD1, ASIC2, DNAJB14, GRIK2, PHF24, INHBB, DPP10, YPEL5, SH3BP5, KCNA2, CLCN4, FABP3, APC, FRK, PLCB4, SHC3, ACSL6,
CLVS2, SVOP, ST8SIA3, GPR22, SLC25A27, NPTN, PEX5L, KCNC2, LMO3, SCN1A, ASTN1, NF1, BTBD8, RPL9P30, GLT1D1, CHL1, RUNDC3B, SPTAN1, PNMA8A, RP11-351O1.4, ATP9A, NECAB1, SCN3B, PCDH10, PPP3CB,
STXBP5L, ZMYM2, UHMK1, B4GALT6, KCNMA1, CNKSR2, DDHD2, ZDHHC21, TRHDE, FBXL20, ZNF132, PRKCE, DYNLT3, NDFIP1, MICU3, KIF5C, GPM6A, GPR137C, RAB6B, ANKRD34C, RUFY3, PSD3, ARHGAP26, RP11-30B1.1, TRAPPC3L
